Organism: Schizosaccharomyces pombe
Source: PomBase single-locus phenotype annotations

Genes whose perturbation gives this phenotype (2):
- rhn1 (RNA polymerase II transcription termination factor): rhn1delta (deletion, microscopy) PMID:31811152
- seb1 (poly(A)site selection protein Seb1): seb1-E38 (partial_amino_acid_deletion, Knockdown, microscopy) PMID:31811152

Phenotype: decreased homologous chromosome pairing at cis-acting homologous chromosome pairing region on chromosome 3
A cellular process phenotype in which homologous chromosome pairing during meiosis (synapsis) is decreased (i.e. occurs to a lower extent) at a cis-acting homologous chromosome pairing region on chromosome 3.
Identifier: FYPO:0007351
Synonyms: decreased homologous chromosome pairing at meiosis at cis-acting homologous chromosome pairing region on chromosome 3; decreased synapsis at cis-acting homologous chromosome pairing region on chromosome 3; reduced homologous chromosome pairing at cis-acting homologous chromosome pairing region on chromosome 3
Parent terms: is a decreased homologous chromosome pairing at cis-acting homologous chromosome pairing region
